# hot flashes

Organism: Homo sapiens
Source: Harmonizome dataset GAD Gene-Disease Associations
Set type: disease
Association: gene-disease associations curated from genetic association studies
Measurement: genetic association by data aggregation from genome-wide association and other genetic association studies

Genes (11):
CYP19A1, CYP17A1, CYP1A1, SULT1E1, SULT1A1, ESR2, COMT, CYP1B1, CYP3A4, ESR1, CYP1A2
